Organism: Homo sapiens
Source: MSigDB 2026.2.Hs, Reactome pathways

Members (32):
ADAM19, ADAM33, AGO1, AGO2, AGO3, AGO4, AMOT, ANGPTL4, BHLHE22, CDH11, CDH19, CDH24, CDH8, CTNNA1, CTNNB1, CTNND1, FOXF1, HEYL, HOXC8, ILF3, JUP, MIR200C, MOV10, PRDM8, SNAI1,
SOX10, SP1, TNRC6A, TNRC6B, TNRC6C, ZC3H12A, ZEB2

Set: REACTOME_REGULATION_OF_EXPRESSION_AND_FUNCTION_OF_TYPE_II_CLASSICAL_CADHERINS
Regulation of Expression and Function of Type II Classical Cadherins
Exact source: R-HSA-9764260
